Organism: Homo sapiens
Source: ChEA3 tissue library, colon
Content: genes co-expressed with the factor in samples of this tissue

Co-expressed genes (300):
MTRFR, CHST12, PAAF1, FAM221A, SLC27A5, USP8, CATSPERG, CCDC122, INO80C, ALG14, SLC35E3, CRYBB2P1, ALG11, EFHC1, C12orf76, SAG, MYLK3, SSTR2, HNRNPA1P54, FAM228B, INTU, CACNA1A, SHISA9, HTN1, FTO,
RP11-307A17.2, SLFN12L, RP5-1000K24.2, PGBD4, ZNF382, ZSCAN30, C2orf81, AP1M1, CFAP74, CFAP251, ZBTB8B, KLRD1, CNKSR3, CYB5R4, ZNF445, ZNF26, CLN5, MEIOC, MCF2L2, CYP4F8, MPLKIP, NANOG, CCDC144A, ADAM32, KYNU,
OPA3, SFXN2, KIR3DX1, ZNF774, RP11-169L17.3, PCBD2, FAM241A, ASB3, WTIP, MTO1, WDR31, KIF6, CCDC90B, TMEM192, WDPCP, TCEANC2, ZNF726, CYB5R5, SCAND2P, ATXN3, ZNF850, FAM227A, ZNF793, TMEM116, RPS6KA5,
SRD5A1, DRC8, ORC4, LDHAL6CP, AP4S1, TCF23, SPATA6L, CCDC144BP, TOGARAM2, KCNB1, PLEKHD1, TTC7B, PPP5D1P, ZNF383, TRIM73, ACBD7, OLA1P3, NPFFR1, FGF13, SPEF2, HYKK, PKD1L2, CCDC125, GALR1, ZNF527,
ZNF791, AP002962.1, PCDHA4, GRM7, CFAP69, TMEM213, MIPOL1, KCNV1, TCTN1, MORN3, SLC36A2, CYP46A1, RPAP2, RIPPLY3, ZKSCAN3, XKR5, DMC1, PPIAL4G, FRK, ZNF891, RP11-77H9.1, ZNF426, YWHAQP5, NEDD4, PXMP4,
CCDC30, CCL16, SCD5, SPTLC3, ZNF557, FYB2, CFAP221, EFCAB6, SCLY, FBXO15, HELB, SLC4A8, FAM47E, TSPAN10, ZNF480, SEC14L6, CFAP97D1, CRX, NME7, FAM186A, KCNA7, UNC80, ERVW-1, ZDHHC15, CSMD3,
SLC1A6, ZC3H11D, KIAA2012, FBXL18, MORC4, PARP15, ZNF568, ZNF506, APOL4, SLC19A4P, ZNF562, TRMT9B, ADGRD2, DENND2C, CFAP107, OPRM1, PLA2G2C, POLR2J3, RP11-624J6.2, AP006285.1, AP006285.2, ZYG11A, CIMIP5, EPPIN, SLC7A14,
TRIM72, CEACAM22P, CACNG8, OR7D2, TMEM212, ODF2L, POTEC, RGSL1, C2orf92, STK33, CYP1A2, ZFP42, AC008072.1, ZNF99, TMPRSS11B, WHAMMP3, MGAT4C, RHD, CRPPA, MLANA, FRRS1L, TMEM78, AL023806.1, CYSLTR1, SLC12A3,
CACNB4, CCDC38, NKAP, CTCFL, TPH2, CFAP92, CCDC169, ST8SIA5, AS3MT, GRM6, RP11-111M22.2, TCAF2, TERB1, TRAPPC3L, KIAA1328, LCLAT1, ZNF670-ZNF695, CTC-539A10.7, TPTEP1, L2HGDH, HTN3, ADAMTS16, CA5A, CFLAR, TMEM45A,
LRRC57, FBXW12, ZNF471, RNFT2, GTF2IP7, XRCC2, TPTE2P2, ASPA, SCRG1, TNFRSF9, RP11-58E21.1, NTRK3, CDH7, ZNF826P, GPR137C, C8orf34, UNC13C, CNR2, CTD-2554C21.2, RP11-586D19.1, PROSER3, ZNF430, IQCF3, GABPB2, MAS1,
VWA5B1, RILPL1, ZNF419, KCNG4, TMC2, RBM22P2, FAM153CP, ZNF667, RP11-74M13.4, ZBTB8A, ZBTB25, ZNF829, RNF125, PGBD2, METTL21A, GLB1L3, CEP43, GTF2IP11, AKR1B15, YAF2, PNLIPRP1, ADAMTSL3, TP63, NXNL2, ZNF554,
POU5F2, ZNF37A, CMSS1, C5AR2, ZNF431, BEND2, ARHGAP28, BSND, LYRM4, TTC34, ZNF713, ZNHIT3, MAGI2, C15orf40, SCAI, TIGD1, NWD1, AC008132.13, SLITRK5, PNPLA1, CYP3A43, AC110926.4, ZFP82, SLC25A45, ZNF780A

Transcription factor: HINFP (histone H4 transcription factor)
